GO term: plus-end-directed microtubule motor activity
Species: Dictyostelium discoideum
Database: Gene Ontology annotations
Description: A motor activity that generates movement along a microtubule toward the plus end, driven by ATP hydrolysis.
Identifier: GO:0008574
Synonyms: ATP-dependent microtubule motor activity, plus-end-directed; ATP-dependent plus-end-directed microtubule motor activity; microtubule motor activity, plus-end-directed; plus-end-directed ATP-dependent microtubule motor activity
Parent terms: is a microtubule motor activity
Aspect: molecular function
Evidence codes: IBA biological aspect of ancestor; IDA direct assay; IEA electronic annotation

Genes annotated directly (3):
- kif1 (kinesin family member 1): enables, IDA PMID:19864630; IEA
- kif2 (kinesin family member 2): enables, IDA PMID:9693369
- kif7 (kinesin family member 7): enables, IDA PMID:9693369; IBA

Genes annotated directly: enables, IBA (4):
- kif13 (kinesin family member 13)
- kif9 (kinesin family member 9)
- kif3 (kinesin family member 3)
- kif10 (kinesin family member 10)
